Gene list: small parietal bone
Species: Mus musculus (genes given as human orthologs)
Database: Harmonizome dataset MPO Gene-Phenotype Associations
Description: reduced size of the curved bone forming part of the vault of the cranium (Mammalian Phenotype Ontology, MP_0004418)
Link: http://www.informatics.jax.org/searches/Phat.cgi?id=MP:0004418
Set type: phenotype
Association: gene-phenotype associations from phenotyping studies of knockout mice
Measurement: association by various assays depending on phenotype

Genes (16):
- ALX4 (ALX homeobox 4)
- BAZ1B (bromodomain adjacent to zinc finger domain 1B)
- BMP1 (bone morphogenetic protein 1)
- BNC2 (basonuclin zinc finger protein 2)
- CHUK (component of inhibitor of nuclear factor kappa B kinase complex)
- DKK1 (dickkopf Wnt signaling pathway inhibitor 1)
- DLX5 (distal-less homeobox 5)
- FGFR2 (fibroblast growth factor receptor 2)
- GAS1 (growth arrest specific 1)
- GJA1 (gap junction protein alpha 1)
- ITGB1BP1 (integrin subunit beta 1 binding protein 1)
- RPS6KA3 (ribosomal protein S6 kinase A3)
- RUNX2 (RUNX family transcription factor 2)
- SCUBE1 (signal peptide, CUB domain and EGF like domain containing 1)
- TGFB2 (transforming growth factor beta 2)
- WDR19 (WD repeat domain 19)
